regulation of proteasomal ubiquitin-dependent protein catabolic process (GO:0032434)
Homo sapiens, miEAA, GO Annotations indirect mature

microRNAs (205):
hsa-let-7a-2-3p, hsa-let-7c-3p, hsa-let-7d-5p, hsa-let-7g-3p, hsa-miR-103a-3p, hsa-miR-106a-5p, hsa-miR-106b-5p, hsa-miR-1182, hsa-miR-1207-3p, hsa-miR-1228-3p, hsa-miR-1231, hsa-miR-1236-3p, hsa-miR-124-3p, hsa-miR-1252-5p, hsa-miR-125a-5p, hsa-miR-1266-5p, hsa-miR-127-5p, hsa-miR-1273h-5p, hsa-miR-128-1-5p, hsa-miR-128-2-5p, hsa-miR-1301-3p, hsa-miR-1305, hsa-miR-1321, hsa-miR-1343-3p, hsa-miR-145-3p,
hsa-miR-149-3p, hsa-miR-149-5p, hsa-miR-151a-3p, hsa-miR-155-5p, hsa-miR-15a-5p, hsa-miR-15b-5p, hsa-miR-16-5p, hsa-miR-17-3p, hsa-miR-182-5p, hsa-miR-184, hsa-miR-18a-5p, hsa-miR-192-5p, hsa-miR-193b-3p, hsa-miR-195-5p, hsa-miR-196a-5p, hsa-miR-197-3p, hsa-miR-203a-3p, hsa-miR-205-3p, hsa-miR-2052, hsa-miR-211-3p, hsa-miR-2115-3p, hsa-miR-218-5p, hsa-miR-224-5p, hsa-miR-23b-3p, hsa-miR-26b-5p,
hsa-miR-3074-3p, hsa-miR-30a-5p, hsa-miR-30b-3p, hsa-miR-30b-5p, hsa-miR-30c-1-3p, hsa-miR-30c-2-3p, hsa-miR-30c-5p, hsa-miR-30d-5p, hsa-miR-30e-5p, hsa-miR-3122, hsa-miR-3135a, hsa-miR-3140-3p, hsa-miR-3144-3p, hsa-miR-3154, hsa-miR-3157-5p, hsa-miR-3198, hsa-miR-320a-3p, hsa-miR-324-3p, hsa-miR-331-3p, hsa-miR-335-3p, hsa-miR-335-5p, hsa-miR-342-3p, hsa-miR-346, hsa-miR-3609, hsa-miR-361-5p,
hsa-miR-3611, hsa-miR-3616-5p, hsa-miR-3620-3p, hsa-miR-3650, hsa-miR-3660, hsa-miR-3664-3p, hsa-miR-3689a-3p, hsa-miR-3689b-3p, hsa-miR-3689c, hsa-miR-3689d, hsa-miR-371a-5p, hsa-miR-371b-5p, hsa-miR-372-5p, hsa-miR-373-3p, hsa-miR-373-5p, hsa-miR-375-3p, hsa-miR-377-3p, hsa-miR-382-5p, hsa-miR-383-3p, hsa-miR-3913-5p, hsa-miR-3920, hsa-miR-424-5p, hsa-miR-4256, hsa-miR-4270, hsa-miR-4288,
hsa-miR-4309, hsa-miR-432-5p, hsa-miR-4328, hsa-miR-4424, hsa-miR-4441, hsa-miR-4453, hsa-miR-4495, hsa-miR-450a-1-3p, hsa-miR-4518, hsa-miR-4526, hsa-miR-4538, hsa-miR-455-3p, hsa-miR-4653-3p, hsa-miR-4688, hsa-miR-4691-3p, hsa-miR-4691-5p, hsa-miR-4699-5p, hsa-miR-4728-5p, hsa-miR-4739, hsa-miR-4746-5p, hsa-miR-4756-5p, hsa-miR-4761-5p, hsa-miR-4762-3p, hsa-miR-4762-5p, hsa-miR-4774-5p,
hsa-miR-4795-5p, hsa-miR-4804-5p, hsa-miR-484, hsa-miR-485-5p, hsa-miR-493-5p, hsa-miR-494-3p, hsa-miR-495-5p, hsa-miR-497-5p, hsa-miR-510-3p, hsa-miR-513c-5p, hsa-miR-514b-5p, hsa-miR-519a-3p, hsa-miR-520d-5p, hsa-miR-524-5p, hsa-miR-548ah-5p, hsa-miR-548aj-5p, hsa-miR-548az-5p, hsa-miR-548f-5p, hsa-miR-548g-5p, hsa-miR-548p, hsa-miR-548t-5p, hsa-miR-548x-5p, hsa-miR-5681b, hsa-miR-5695, hsa-miR-5696,
hsa-miR-573, hsa-miR-579-3p, hsa-miR-595, hsa-miR-599, hsa-miR-6085, hsa-miR-6134, hsa-miR-615-3p, hsa-miR-615-5p, hsa-miR-616-5p, hsa-miR-632, hsa-miR-646, hsa-miR-651-3p, hsa-miR-6513-5p, hsa-miR-664b-3p, hsa-miR-6719-3p, hsa-miR-6730-3p, hsa-miR-6743-5p, hsa-miR-6754-5p, hsa-miR-6770-5p, hsa-miR-6779-5p, hsa-miR-6780a-5p, hsa-miR-6783-3p, hsa-miR-6785-5p, hsa-miR-6788-5p, hsa-miR-6789-5p,
hsa-miR-6792-3p, hsa-miR-6793-3p, hsa-miR-6799-5p, hsa-miR-6802-5p, hsa-miR-6813-5p, hsa-miR-6815-5p, hsa-miR-6838-5p, hsa-miR-6851-5p, hsa-miR-6865-5p, hsa-miR-6877-5p, hsa-miR-6883-5p, hsa-miR-6890-5p, hsa-miR-7-5p, hsa-miR-7106-5p, hsa-miR-744-3p, hsa-miR-744-5p, hsa-miR-769-5p, hsa-miR-7704, hsa-miR-7843-3p, hsa-miR-7977, hsa-miR-7978, hsa-miR-8071, hsa-miR-8087, hsa-miR-8485, hsa-miR-887-5p,
hsa-miR-92a-3p, hsa-miR-93-5p, hsa-miR-9500, hsa-miR-96-3p, hsa-miR-98-5p
